Organism: Mus musculus
Source: miEAA, GO Annotations indirect mature

microRNAs (8):
- mmu-miR-329-3p
- mmu-miR-362-3p
- mmu-miR-466m-3p
- mmu-miR-466o-3p
- mmu-miR-15a-5p
- mmu-miR-466i-3p
- mmu-miR-466f-3p
- mmu-miR-377-3p

microRNA set: negative regulation of shelterin complex assembly (GO:1904791)
